# corticotropin hormone receptor binding

Organism: Xenopus tropicalis
Source: Gene Ontology annotations
Aspect: molecular function
Evidence codes: IBA biological aspect of ancestor

Binding to a corticotropin hormone receptor.

Genes annotated directly (1):
- mrap2 (melanocortin 2 receptor accessory protein 2): enables, IBA

Identifier: GO:0031780
Synonyms: ACTH receptor binding; adrenocorticotropin hormone receptor binding; adrenocorticotropin receptor binding; corticotropin receptor binding
Parent terms: is a melanocortin receptor binding
